TG(18:0/22:5(4Z,7Z,10Z,13Z,16Z)/22:6(4Z,7Z,10Z,13Z,16Z,19Z))
Homo sapiens, Harmonizome dataset HMDB Metabolites of Enzymes

Link: http://www.hmdb.ca/metabolites/HMDB45287
Set type: metabolite
Association: protein-metabolite associations by manual literature curation
Measurement: association by literature curation

Genes (34):
APOB, LIPF, PLB1, MOGAT1, LIPE, DGAT2, CETP, CPT1B, CPT1A, MOGAT2, LIPG, APOE, P4HB, APOA5, PNPLA3, APOA1, PNLIP, PNLIPRP2, MOGAT3, CPT2, CD36, APOC3, APOA4, CEL, CES1,
MTTP, LIPC, MGLL, LPL, PNLIPRP1, DGAT1, PNPLA4, SLC27A1, LIPA
